Organism: Homo sapiens
Source: GenCC gene-disease validity submissions

Genes (1):
- PEX16 (peroxisomal biogenesis factor 16): supportive (autosomal recessive, Orphanet) PMID:26644994

Disease: autosomal recessive ataxia due to PEX16 deficiency
Identifier: MONDO:0957442
